Set: PMC7310421-12885 2020 7088 MOESM3 ESM.xlsx-HOXA10 Methylation DMR Exonic-Exonic DMRs HOXA10
Species: Homo sapiens
Database: Enrichr library Rummagene transcription factors
Study: PMC7310421
Set type: gene sets mined from supplementary tables of open-access papers
Resource: https://rummagene.com/

Genes (74):
AMN, ARHGAP22, ARHGEF3, ARHGEF4, B3GALT4, C2CD2L, CAVIN2, CCDC54, CCDC57, CFD, CGN, CLDN15, CLXN, CNDP2, COMMD3, DDX17, DERA, DOK1, EPHB3, FAM110A, GPR21, HOXA10, HOXA9, IFITM1, IFITM3,
JADE1, LAMA3, LAX1, LMAN2, LMF1, LNX2, LPAR6, LRPAP1, LRTM2, LSM2, LTBP1, MEIS1, MN1, MPO, MRTFA, MYH10, NHERF2, NR1H3, OBSCN, OR11G2, OR2B6, PROB1, RAI1, RPS6KA4, SCN8A,
SEC14L1, SFI1, SGSH, SHANK1, SKIDA1, SLC16A3, SMYD4, SNX10, SPATA13, SPRED2, SQLE, TCEANC2, TGFBRAP1, TLCD5, TMC8, TNPO2, TRAPPC9, TRPM8, UNC80, USP36, VAMP5, ZBTB2, ZC3H12D, ZNF668
